Phenotype: ciliated cell
Species: Danio rerio
Database: ZFIN single-gene phenotypes, by affected structure or process
Identifier: ZFA:0009032
Synonyms: ciliated cells
Parent terms: is a cell
Child terms with annotated genes: ciliated epithelial cell (31)
Aspect: zebrafish anatomy

Genes whose perturbation gives this phenotype (4):
- vangl2 (VANGL planar cell polarity protein 2): (mitotic spindle increased angle to pronephros apical-basal axis relative to substrate) AB + MO3-vangl2 ZDB-PUB-121210-8
- atp6ap1b (ATPase H+ transporting accessory protein 1b): (cell decreased amount) WT + MO1-atp6ap1b ZDB-PUB-150809-1
- dnaaf3 (dynein axonemal assembly factor 3): (inner dynein arm decreased amount) WT + MO2-dnaaf3 ZDB-PUB-120306-22; (outer dynein arm decreased amount) WT + MO2-dnaaf3 ZDB-PUB-120306-22; (inner dynein arm decreased amount) WT + MO1-dnaaf3 ZDB-PUB-120306-22; 1 more
- wtip (WT1 interacting protein): (mitotic spindle increased angle to pronephros apical-basal axis relative to substrate) AB + MO2-wtip ZDB-PUB-121210-8; (ciliary rootlet absent) AB + MO2-wtip ZDB-PUB-121210-8

Further genes annotated to more specific terms (31):
unm_zf631 myb cobl ift38 mir34b kif3b inpp5e ptk7a ift54 unm_zf636 cldn7b cldn3c unm_zf628 unm_zf632 unm_zf630 golgb1 septin15 sart1 kif6 sox2 dzip1l unm_zf635 yap1 zmynd10 fzd7b
unm_zf627 ccdc57 gja1b unm_zf634 foxj1b unm_zf629
